Disease: nephrogenic syndrome of inappropriate antidiuresis
Species: Rattus norvegicus
Database: Rat Genome Database disease ontology annotations
Description: A renal tubular transport disease characterized by inappropriate antidiuretic hormone secretion resulting in inability to excrete a free water load, inappropriately concentrated urine, and undetectable or low plasma arginine vasopressin levels that has material basis in hemizygous gain-of-function mutation in the AVPR2 gene on chromosome Xq28.
Identifier: DOID:0112121
Synonyms: NSIAD
Parent terms: is a X-linked recessive disease; is a inappropriate ADH syndrome; is a renal tubular transport disease
Evidence codes: ISO sequence orthology

Genes annotated directly (1):
- Avpr2 (arginine vasopressin receptor 2): ISO from CTD; ISO from OMIM; ISO from ClinVar PMID:10477148
